Disease: cone-rod dystrophy 24
Species: Homo sapiens
Database: Alliance of Genome Resources disease annotations
Description: A cone-rod dystrophy that is characterized by night blindness, defective color vision, and reduced visual acuity and that has material basis in heterozygous mutation in the UNC119 gene on chromosome 17q11.
Identifier: DOID:0081449
Synonyms: CORD24
Parent terms: is a cone-rod dystrophy; is a autosomal dominant disease
Evidence codes: IAGP association of genotype and phenotype

Associated genes (1):
- UNC119 (unc-119 lipid binding chaperone): implicated, IAGP
